Set: Uranyl Nitrate
Species: Homo sapiens
Database: Harmonizome dataset CTD Gene-Chemical Interactions
Link: http://ctdbase.org/detail.go?type=chem&acc=D014502
Set type: chemical
Association: gene-chemical associations by manual literature curation
Measurement: association by literature curation

Genes (9):
HPX, ALB, GC, CASP3, CYP7A1, TF, S100A6, CASP9, ANXA2
